Human rhinovirus B3 2C (P2-C)
Homo sapiens, Enrichr library Virus-Host PPI P-HIPSTer 2020

Set type: human proteins that interact, or are predicted to interact, with a virus or viral protein
Resource: http://phipster.org/

Genes (19):
- GRB2 (growth factor receptor bound protein 2)
- CLPB (ClpB family mitochondrial disaggregase)
- TERF2 (telomeric repeat binding factor 2)
- PSMC5 (proteasome 26S subunit, ATPase 5)
- YWHAB (tyrosine 3-monooxygenase/tryptophan 5-monooxygenase activation protein beta)
- YWHAE (tyrosine 3-monooxygenase/tryptophan 5-monooxygenase activation protein epsilon)
- TK1 (thymidine kinase 1)
- VCP (valosin containing protein)
- BRCA1 (BRCA1 DNA repair associated)
- CFTR (CF transmembrane conductance regulator)
- MDN1 (midasin AAA ATPase 1)
- ATM (ATM serine/threonine kinase)
- YWHAG (tyrosine 3-monooxygenase/tryptophan 5-monooxygenase activation protein gamma)
- YWHAQ (tyrosine 3-monooxygenase/tryptophan 5-monooxygenase activation protein theta)
- TERF1 (telomeric repeat binding factor 1)
- STAT1 (signal transducer and activator of transcription 1)
- SRC (SRC proto-oncogene, non-receptor tyrosine kinase)
- YWHAH (tyrosine 3-monooxygenase/tryptophan 5-monooxygenase activation protein eta)
- YWHAZ (tyrosine 3-monooxygenase/tryptophan 5-monooxygenase activation protein zeta)
